primary ciliary dyskinesia 9
Mus musculus, Alliance of Genome Resources disease annotations

A primary ciliary dyskinesia that is characterized by autosomal recessive inheritance with outer dynein arm defect, neonatal respiratory distress, sinusitis, otitis, bronchiectasis, and variable occurence of laterality defects and has material basis in homozygous mutation in the DNAI2 gene on chromosome 17q25.

Identifier: DOID:0110622
Synonyms: CILD9; DNAI2-RELATED CONDITION; primary ciliary dyskinesia 9, with or without situs inversus
Parent terms: is a primary ciliary dyskinesia
Evidence codes: IEA electronic annotation

Associated genes (1):
- Dnai2 (dynein axonemal intermediate chain 2): implicated via orthology, IEA based on DNAI2 (Hsa)
